Phenotype: chemical compound accumulation: absent (phosphatidylethanolamine)
Species: Saccharomyces cerevisiae S288C
Database: Saccharomyces Genome Database phenotype annotations
Parent terms: is a chemical compound accumulation: absent

Genes whose perturbation gives this phenotype (1):
- PSD1 (phosphatidylserine decarboxylase 1): null, classical genetics, phosphatidylserine, unable to convert exogenously supplied phosphatidylserine to phosphatidylethanolamine in isolated mi PMID:38065946
